Transcription factor: AKAP8 (A-kinase anchoring protein 8)
Species: Homo sapiens
Database: ChEA3 tissue library, skin
Content: genes co-expressed with the factor in samples of this tissue

Co-expressed genes (300):
RP4-609E1.2, CEACAMP6, RP11-306K13.1, FABP5P11, PHF2, HEXD, CYP3A7-CYP3A51P, RP11-193F5.4, AC008280.3, AC024937.4, SOAT2, RP11-174N3.4, RP11-665C16.8, MSRB1, RPS12P2, PRELID1P4, AC092610.12, MOSPD3, LIPT1, RP11-445P17.6, RP11-38C17.1, ATP6V1G1P4, ZNF497, CCDC150, CTB-187L3.1,
PLCD4, CD320, ZNF771, AP000344.4, DDX11L16, GEMIN2, RP11-1079K10.1, RP11-321N4.5, RP11-1012A1.7, KRT18P27, MEAF6P1, KRT18P20, KRT18P45, AC009474.2, DUSP10, ARIH2P1, CTD-2262B20.1, RP11-337C18.4, PIP4P1, RP11-12K11.1, RP11-434D12.1, KRT18P49, RP11-402G3.4, IGHVII-28-2, ZACN,
RBM22, RPL12P25, RP11-341N2.5, MT1CP, SEPTIN12, FXN, AC079150.2, SPDYE17, ZNF726, DNAJC5G, MRPS21P6, RP1-190J20.2, RP11-463M14.1, FOXE1, KRT18P43, PDCD6IPP1, PRAMENP, UCP3, ZBTB46, GMEB1, KB-1247B1.1, ANO3, PCBD2, AC005522.6, ESS2,
ZNF764, ALMS1P1, PXMP4, BIN3, PXYLP1, ODCP, TMEM101, ZNF260, AC079922.2, RPL29P25, CTD-2583A14.10, ST13P11, GAGE12B, CENPBD2P, NACAP8, GABPB1, RPL21P126, HMGB1P18, RP11-7G12.1, ANKRD23, RP11-170N16.2, HAUS8, CENPW, RPL23AP41, DALRD3,
RPL27AP, RP11-730B22.1, VAPA, ACADL, RP13-15M17.1, RP11-531F16.3, AGMAT, RPL21P75, SFXN2, RPS20P21, HLCS, RP11-7F17.1, ALG2, RPL21P24, RP11-9L18.2, EXOSC6, RP11-159H22.1, KAT7, SMARCE1P5, POC5, TAS2R4, PIN4, AP5S1, NUDCD3, TUBD1,
AC013429.4, MT1P1, TCHP, RPL17P22, PTPMT1, BRI3BP, DHODH, SIGLEC11, RP11-781E19.1, RP11-174O3.3, RP5-1099D15.1, TTC21A, TLE2, RP11-314A20.1, DDX55, PCDHA5, AGAP1, RP11-315D16.2, ISCA1, TOE1, RIC8B, NKAP, RAB6D, INA, SLC30A9,
CARD9, ERMN, NKX6-2, RP11-481H12.1, NUFIP1P1, HHIPL2, SCLT1, DIRAS2, SIGLEC16, RPL12P47, P2RX3, C16orf95, RP1-69E11.3, FAM133CP, CYYR1, RBM17P4, CBX3P3, AC005786.3, AC096664.1, NELFE, YTHDF2, GPR141, NAA38, PTGES3P1, TIFA,
GOLGA2P9, SPOUT1, RP11-58E21.1, LENG9, RP11-727A23.8, HMGB1P5, SPAG16, RP11-762H8.2, PCDHB14, MAP4K2, RP13-685P2.8, RPL3P4, PIRT, RP11-597D13.7, SPICE1, GNB3, PTCHD3P1, NIM1K, RP11-578O24.2, ENY2, RP11-586D19.1, FRMPD1, PCDHA13, MYL10, TMTC4,
PPIG, NEFHP1, RAPSN, TEDDM1, ORAI2, RP11-330L19.1, AC008171.1, ENAM, RP11-621K7.1, SELENOO, GALNT6, RAP1BP2, TRPV1, CCT7P1, PRPF38B, CTD-2521M24.13, MAF, GAPDHP37, RPL36AP51, GAPDHP23, FAM133B, GPATCH8, AL021546.6, SENP7, CNOT8,
RPL23AP43, AC009060.2, PELO, SLC17A7, TMEM105, SRRM1, CLCN3P1, ZNF197, RP11-777B9.4, RPL12P42, ZBTB43, ARGLU1, HEXIM2, CAPN10, LRRC69, SPC25, SYF2P1, RPL13AP2, POLL, C14orf93, RBM25, DMAC2L, SLC35E1, RP11-347H15.5, H3P36,
FNBP4, NEFH, EBPL, UGT2B4, SETD6, DHRS4L2, SYP, TENT4A, FAM131A, ZNF418, INSYN2A, CWF19L1, GTPBP3, AC024082.4, BMP4, HDIP1, RP11-15H20.8, CACNB2, KLKP1, RP11-401L13.4, GLB1L3, GALNTL5, SLC19A3, ATP5MGL, FUT4,
TSEN54, ZNF273, RPL23AP23, RP11-331G2.6, MICU1, PTMA, CEP76, SS18L1, CTD-2287O16.1, ARHGAP11B, SNX29P2, CMIP, CBR3, CCL15, AC004953.1, RPL5P4, TTF1, PDE1B, MTMR9, RNPC3, CCT6P2, RPP14, NOTCH4, KCNJ14, FRMD4A
